SK-BR-3
Homo sapiens, Enrichr library DepMap CRISPR GeneDependency CellLines 2023

Set type: genes whose CRISPR knockout reduces the fitness of a cancer cell line
Resource: https://depmap.org/

Genes (521):
FAAP20, EMC6, NWD1, NSMCE1, KAT2A, MARK2, KRTAP17-1, WWTR1, TBC1D22B, PFAS, RGPD4, CTDNEP1, CLPB, SLC3A2, BAP1, UXS1, NAA35, WAPL, CSTF2, ASPM, GCN1, GRHL1, PALS2, MAEA, H1-2,
RAB7A, ALG10B, TRIR, KPNA2, MORC2, KRT34, TIMM8A, MYO9B, C10orf88, KMT2B, CASC3, UCHL5, UNC50, ARHGEF5, MRPL22, ARPC2, SREK1, ARHGEF7, ATIC, FCHO2, TWF1, AK2, NCOA4, PCNX3, GOLGA8R,
CCNE1, AHCYL1, STX4, LENG1, RER1, CAD, CTBP2, FAM110D, VTI1B, MTHFD1, WDR44, KIF14, CNIH4, UFM1, WDR59, MRPS15, MZT2B, BRMS1, GPATCH1, SH3GL1, TOX4, TRAF4, KGD4, MIB1, OR4C46,
CCDC51, TKT, MT1G, PDCD6IP, ABHD15, CEBPB, H2BC14, PCGF1, FLII, YWHAG, JMJD6, IST1, SLC25A10, PAQR6, FPGS, EP300, MAPKAP1, INTS15, CORO6, SSH2, KATNB1, DSTN, NFYA, YAP1, STXBP3,
RDH10, DDX19A, SLC16A3, TAF5L, ARID1A, PRPS1, NEUROD2, CNOT9, FSCN2, TACC3, MAPKAPK5, CITED4, MIOS, UBA6, CACNB3, FERMT2, HECTD1, AMBRA1, ATP5ME, DHX40, ATP23, TMEM230, YME1L1, KRT33A, POLR2M,
BORCS8, EIF3K, RNASE13, CCDC12, CSDE1, SUCLA2, PTMS, HNF4G, C8orf76, TPK1, CSH2, TLCD1, MIEN1, BECN1, SUGP2, PEX1, SAMD4B, ARPP19, TNPO1, SSX5, POLR1D, ANXA13, APC, DCAF15, MRPS31,
ZNF468, CCNF, KMT2D, ANKRD17, P3H4, DERL2, TCAP, SMARCD2, TADA1, BRI3, IER3, UQCR11, ITGAV, GRK2, SINHCAF, SETD2, FLCN, BORCS7, UBE2V1, HEXIM1, MAFK, RAB10, CAND1, SUZ12, HNRNPF,
NUP58, ARF1, SETDB1, FAF2, JPH4, RRAGA, TFPT, MEN1, AP1G1, RING1, HNRNPR, ADRM1, KNTC1, STARD3, KRTAP9-9, SLC4A7, GET4, NDUFB8, H2AC25, ATP5PO, INTS10, KDM8, CLEC18B, SLC20A1, CFDP1,
RARS2, DERL1, SCYL1, PTP4A1, SLC25A22, COX18, HAPSTR1, TOR2A, MRPS28, LTB4R, TRPS1, CD2BP2, VPS39, IER3IP1, ENO1, PIGS, NCOR2, VPS36, PTBP1, ZMIZ1, GTPBP2, PITPNM1, MNT, DYNC1LI1, PDZD4,
SAP130, DNAJC7, ASB6, IMMT, FIMP1, C1QBP, USE1, DNAJC13, MARCHF5, AKT1, PC, MPHOSPH6, KLHL11, TRIT1, TPRKB, KIFBP, PGP, HNRNPA1, PTGES3, SRRD, GPAT2, MBTD1, ZNF281, ATAD2, ADNP,
IDH3A, CEP55, SRM, FOXK1, LSM12, ITM2B, ZNF217, FAM25A, PTP4A2, GBE1, CHD8, YIPF5, DNAJA2, DDN, KMT2C, ARL5C, EXOC8, NIPBL, SLC7A11, RICTOR, HEY1, RAB34, MSX2, TSEN34, HNRNPA2B1,
ASCC3, GRHL2, TFAP4, IKZF3, DNAJA1, MRPL58, PPP6R3, SCRT1, RABIF, AP3M1, KCTD10, DOT1L, BLTP2, THOC6, KCNJ9, TEF, COG2, ZC3HC1, NFKBIE, GOLGA6D, UPF3A, ASB3, EPC1, AGAP9, LUC7L2,
RPIA, TRAPPC13, TADA3, GART, VPS26A, VAPB, MTRF1L, DMRTA2, EED, BCDIN3D, OR4K1, PRDM10, DIDO1, OAZ1, FOXA1, ITGB5, AXIN1, CERS2, BRAP, LAMTOR1, TMSB10, PIK3R4, ASCC2, TM2D2, AP3B1,
SMARCA4, H2AC8, ELOVL1, KRTAP10-9, STEAP3, KRT31, PHF8, RFC1, MPV17L2, DYRK1A, DNAJC5G, OR8A1, SDHB, PRRC2C, HAP1, VPS53, GNPNAT1, STEEP1, FBXL18, CAMLG, TFAP2C, SPDEF, AP3D1, SPAG5, ZNF296,
MTMR9, TMEM167A, CNOT4, TEAD4, KCNH7, C17orf58, TYRO3, PREX1, UBE2S, SVBP, AP1B1, SLC7A1, ATXN7L3, PPP1R1B, GSDMB, SCAF11, DHODH, DLST, ZBTB7A, MTMR6, NDUFA13, DDX1, USP17L13, PDCL, UBE2H,
VOPP1, RARA, ARHGAP11A, GTF3C6, DNAJB6, HMGN1, PNISR, LIN7C, COQ10B, KRTAP4-3, SLC39A10, BCL9L, THRAP3, PAK2, MIX23, POLR3D, ZMYND8, TRAPPC2L, UBE2R2, MAFF, RANBP1, JAGN1, IREB2, PFDN4, ZBTB40,
UCK2, H1-4, GLRX3, RELA, ZFHX4, LGALS9B, NDE1, SHLD2, ZFP36L2, MAST2, HSF1, MYBL2, GET1, EXTL2, UBE3D, CACNB1, LST1, WDR81, THAP12, SLIRP, SIAH1, LRRC37A3, KMT5B, TMEM201, RSRC2,
DUSP8, CIC, CWC25, TMEM208, TBL1XR1, LGALS9, COASY, BBLN, JARID2, TADA2B, ZRANB2, TEAD3, WDR91, CRTC2, PIM3, SPTLC2, KRAS, ADSS2, RRAGC, SP2, PPP6C, MTSS1, OR4N2, NR2C2AP, KIAA1143,
DLX3, REC8, BIRC6, MTF1, PIK3CA, RSPH9, MT2A, WDR26, METTL17, COXFA4, SLFNL1, GOLGA6B, TLN1, UNC119, AKR1B15, RAB11A, NUP42, UBE2F, PGLS, GSDMA, NFRKB, ZRANB1, HAPLN2, EAF1, METTL15,
LRRC3C, ERBB3, ESRP2, EPC2, CIT, ZPBP2, USP15, TCF25, VMA21, ARMC5, ZNF687, H3-4, EMC2, HTT, ASH1L, EDF1, TAF6L, MYO18A, FBLIM1, MRPL13, ZC3H3, LDB1, EXOC2, VPS29, ERBB2,
DDI2, MKRN1, NAA30, UMPS, VPS4A, AZIN1, LTN1, PABIR1, MRPS27, TAFAZZIN, KDSR, PRPF39, EIF5AL1, GRK6, GNG5, FKBP1A, SOWAHC, GPATCH8, LACTB2, ADORA2A, ZNF511
